Idiopathic pulmonary arterial hypertension
Homo sapiens, DisGeNET, curated associations

UMLS: C3203102
Class: Disease or Syndrome

Associated genes (16):
- BMPR2 (bone morphogenetic protein receptor type 2): score 0.70; CTD, GENOMICS_ENGLAND; 2 papers
- CAV1 (caveolin 1): score 0.70; CTD, GENOMICS_ENGLAND; 1 papers
- KCNK3 (potassium two pore domain channel subfamily K member 3): score 0.70; CTD, GENOMICS_ENGLAND; 1 papers
- SMAD9 (SMAD family member 9): score 0.66; CTD, GENOMICS_ENGLAND; 1 papers
- ACVRL1 (activin A receptor like type 1): score 0.50; GENOMICS_ENGLAND; 1 papers
- TBX4 (T-box transcription factor 4): score 0.46; GENOMICS_ENGLAND; 1 papers
- EIF2AK4 (eukaryotic translation initiation factor 2 alpha kinase 4): score 0.44; GENOMICS_ENGLAND; 1 papers
- SMAD4 (SMAD family member 4): score 0.42; GENOMICS_ENGLAND; 1 papers
- KCNA5 (potassium voltage-gated channel subfamily A member 5): score 0.36; GENOMICS_ENGLAND; 1 papers
- SMAD1 (SMAD family member 1): score 0.35; GENOMICS_ENGLAND; 1 papers
- BMPR1B (bone morphogenetic protein receptor type 1B): score 0.32; GENOMICS_ENGLAND; 1 papers
- EPAS1 (endothelial PAS domain protein 1): score 0.32; GENOMICS_ENGLAND; 1 papers
- HDAC1 (histone deacetylase 1): score 0.30; CTD; 1 papers
- VHL (von Hippel-Lindau tumor suppressor): score 0.30; GENOMICS_ENGLAND; 1 papers
- HDAC4 (histone deacetylase 4): score 0.30; CTD; 1 papers
- HDAC5 (histone deacetylase 5): score 0.30; CTD; 1 papers
